regulation of heart contraction
Canis lupus familiaris, Gene Ontology annotations

Any process that modulates the frequency, rate or extent of heart contraction. Heart contraction is the process in which the heart decreases in volume in a characteristic way to propel blood through the body.

Identifier: GO:0008016
Synonyms: regulation of cardiac contraction
Parent terms: is a regulation of blood circulation
Regulates: regulates heart contraction
Child terms with annotated genes: regulation of the force of heart contraction (8); regulation of heart rate (42); negative regulation of heart contraction (6); positive regulation of heart contraction (13); regulation of cardiac muscle contraction (38); cardiac conduction (29); regulation of cardiac conduction (7)
Aspect: biological process
Evidence codes: IEA electronic annotation; ISS sequence or structural similarity

Genes annotated directly (1):
- TBX2 (T-box transcription factor 2): involved in, ISS

Genes annotated directly: involved in, IEA (9):
ATP1A2 ATP2A2 CAV3 CHRM2 DMPK KCNE5 PLN S100A1 TNNT2

Further genes annotated to more specific terms (70):
- ATP1B1 (ATPase Na+/K+ transporting subunit beta 1)
- SCN2B (sodium voltage-gated channel beta subunit 2)
- SLC1A1 (solute carrier family 1 member 1)
- EDNRA (endothelin receptor type A)
- DSC2 (desmocollin 2)
- SNTA1 (syntrophin alpha 1)
- SLC8A1 (solute carrier family 8 member A1)
- GSK3A (glycogen synthase kinase 3 alpha)
- ATP2B4 (ATPase plasma membrane Ca2+ transporting 4)
- ADM2 (adrenomedullin 2)
- CACNB2 (calcium voltage-gated channel auxiliary subunit beta 2)
- A0A8I3PYI8
- LOC119880472 (peptidyl-prolyl cis-trans isomerase FKBP1B)
- KCNH2 (potassium voltage-gated channel subfamily H member 2)
- CASQ2 (calsequestrin 2)
- RNF207 (ring finger protein 207)
- SCN3B (sodium voltage-gated channel beta subunit 3)
- EDN1 (endothelin 1)
- SLC9A1 (solute carrier family 9 member A1)
- AGT (angiotensinogen)
- DLG1 (discs large MAGUK scaffold protein 1)
- ADRB2 (adrenoceptor beta 2)
- ADM (adrenomedullin)
- RNLS (renalase, FAD dependent amine oxidase)
- ADM5 (adrenomedullin 5 (putative))
- MYL3 (myosin light chain 3)
- A0A8I3P4I4
- TNNI3K (TNNI3 interacting kinase)
- KCNE2 (potassium voltage-gated channel subfamily E regulatory subunit 2)
- MYL2 (myosin light chain 2)
- NOS1 (nitric oxide synthase 1)
- CAV1 (caveolin 1)
- ACE (angiotensin I converting enzyme)
- KCNE3 (potassium voltage-gated channel subfamily E regulatory subunit 3)
- DSG2 (desmoglein 2)
- KCNH6 (potassium voltage-gated channel subfamily H member 6)
- RYR2 (ryanodine receptor 2)
- GJC1 (gap junction protein gamma 1)
- KCNA5 (potassium voltage-gated channel subfamily A member 5)
- TGFB2 (transforming growth factor beta 2)
- HCN4 (hyperpolarization activated cyclic nucleotide gated potassium channel 4)
- ADRB1 (adrenoceptor beta 1)
- SCN5A (sodium voltage-gated channel alpha subunit 5)
- FKBP1A (FKBP prolyl isomerase 1A)
- CTNNA3 (catenin alpha 3)
- TRDN (triadin)
- GJA5 (gap junction protein alpha 5)
- ASPH (aspartate beta-hydroxylase)
- P2RX4 (purinergic receptor P2X 4)
- ACE2 (angiotensin converting enzyme 2)
- KCNQ1 (potassium voltage-gated channel subfamily Q member 1)
- RGS2 (regulator of G protein signaling 2)
- HRC (histidine rich calcium binding protein)
- CACNA1D (calcium voltage-gated channel subunit alpha1 D)
- BMP10 (bone morphogenetic protein 10)
- ADRA1A (adrenoceptor alpha 1A)
- DSP (desmoplakin)
- SCN1B (sodium voltage-gated channel beta subunit 1)
- PKP2 (plakophilin 2)
- EDNRB (endothelin receptor type B)
- ADRB3 (adrenoceptor beta 3)
- FKBP1B (FKBP prolyl isomerase 1B)
- SMAD7 (SMAD family member 7)
- CACNA2D1 (calcium voltage-gated channel auxiliary subunit alpha2delta 1)
- SRI (sorcin)
- STC1 (stanniocalcin 1)
- EHD3 (EH domain containing 3)
- ADRA1B (adrenoceptor alpha 1B)
- SCN10A (sodium voltage-gated channel alpha subunit 10)
- GRK2 (G protein-coupled receptor kinase 2)
